Organism: Homo sapiens
Source: Orphanet rare diseases and associated genes

Associated genes (1):
- POLR3A (RNA polymerase III subunit A): disease-causing germline mutation(s), PMID:27506977

Disease: Hypomyelinating leukodystrophy-ataxia-hypodontia-hypomyelination syndrome
Identifier: ORPHA:137639
Parent terms: is a 4H leukodystrophy
